Organism: Homo sapiens
Source: Harmonizome dataset CCLE Cell Line Gene CNV Profiles
Set type: cell line
Association: gene-cell line associations by copy number variation of gene across cell lines
Measurement: copy number variation by microarray

High copy number (679):
GGT3P, DEFT1P, DEFT1P2, LINC00869, POTEH, DEFA1, DEFA1B, H2BC18, TBC1D3B, RFPL4A, NEU4, OR11H1, MIR4669, GAB4, FCN1, STKLD1, SURF4, SURF2, SURF1, SNORD36B, SNORD36C, ADAMTS13, MYMK, RPL7A, CACFD1,
MED22, SNORD36A, REXO4, SLC2A6, SNORD24, ADAMTSL2, FAM163B, DBH, GTF3C5, GFI1B, BRD3OS, BRD3, RNU6ATAC, TSC1, MIR3689C, MIR3689D1, MIR3689D2, MIR3689B, MIR3689A, FCN2, MIR3689F, MIR3689E, HSFY1P1, OLFM1, MRPS2,
PAEP, PIERCE1, LCN1, OBP2A, PPP1R26-AS1, PPP1R26, LINC01502, CAMSAP1, GLT6D1, LCN9, SOHLH1, KCNT1, LINC02907, WDR5, LOC401557, BID, BCL2L13, SURF6, NACC2, TMEM250, ABO, RALGDS, GBGT1, OBP2B, SARDH,
CARD9, DNLZ, SNAPC4, PMPCA, ENTR1, GTF3C4, HNRNPCL2, SPACA9, LHX3, GAL3ST2, NRARP, CYSRT1, TPRN, ANAPC2, RNF208, TUBB4B, TMEM203, CIMIP2A, RNF224, NDOR1, SSNA1, SLC34A3, MIR3621, LRRC26, C9orf163,
INPP5E, SEC16A, MIR602, EHMT1, ENTPD8, NSMF, NOXA1, UBAC1, ATP6V1E1, EDF1, PHPT1, MAMDC4, TTF1, DDX31, BARHL1, CFAP77, MIR3198-1, THSD7B, C8G, LCN12, FBXW5, MIR4479, TRAF2, CLIC3, PAXX,
COL5A1, PTGDS, LCNL1, CCT8L2, AK8, TPTEP1, XKR3, MED27, RAPGEF1, UCK1, TOR4A, NELFB, STPG3, STPG3-AS1, TUBBP5, ZMYND19, ARRDC1-AS1, ARRDC1, AJM1, MIR4292, PLPP7, IGLL5, CECR2, SNORD62B, POMT1,
SNORD62A, PRRC2B, MAN1B1, GRIN1, DPP7, DPH7, MRPL41, UAP1L1, SAPCD2, LINC02908, ABCA2, MAN1B1-DT, FUT7, ENTPD2, NPDC1, LCN8, NTNG2, SETX, PRAMEF4, PRAMEF10, TMEM141, CCDC183-AS1, CCDC183, RABL6, LCN15,
MIR650, MIR4673, TMEM121B, AIF1L, FAM78A, HDHD5, HDHD5-AS1, RXRA, ADA2, CECR3, QRFP, FIBCD1, LAMC3, IL17RA, LRRC37A2, PNPLA7, ANKRD62P1-PARP4P3, MICAL3, DIPK1B, SNORA17B, LCN10, SNORA17A, SNHG7, LOC100128593, LCN6,
NSF, PEX26, VAV2, TTTY22, KRTAP9-2, CECR7, MIR648, MIR4674, EGFL7, MIR126, AGPAT2, TUBA8, FLJ41941, NUP214, RHCE, DKFZP434A062, GPSM1, ABL1, QSOX2, GGTLC2, POM121L1P, PRAME, CELP, TMEM50A, ZNF280A,
ZNF280B, CACNA1B, LOC648691, DGCR6, KIR3DL3, NSFP1, HNRNPCL1, LOC649330, PRODH, FBXW4P1, SLC25A1, CEL, CLTCL1, PTPRN2, DGCR11, OR2T11, DGCR5, KIR2DL3, TSSK2, ESS2, GSC2, MRPL40, C22orf39, UFD1, DGCR2,
BCR, RAB36, LRRC37A, HIRA, USP18, PRAMEF2, OR2T10, ARL17B, LINC00865, VPREB1, MIR4682, CLDN5, CDC45, XPNPEP1, ADD3-AS1, ADD3, DNTT, TNKS2, PPP1R3C, INA, FGFBP3, OPALIN, RPP30, RPEL1, PCGF6,
NT5C2, BTAF1, ANKRD1, NUDT9P1, TM9SF3, PRLHR, FLJ37201, KIF20B, TLL2, HTR7, MIR107, LINC00502, MARK2P9, PANK1, LINC00895, CYP26A1, CYP26C1, PRDX3, HHEX, SFXN4, CPEB3, CEP55, NANOS1, BMS1P20, SNORA19,
MIR4681, CYP2C8, EIF3A, CYP2C9, CYP2C18, MARCHF5, FAM204A, BLNK, MIR3157, FMN2, RAB11FIP2, CASC2, ENTPD1, ADRA2A, RPL13AP6, SMNDC1, PDCD4-AS1, SHOC2, BBIP1, MIR4680, PCGF5, PDCD4, MCMBP, CC2D2B, SEC23IP,
SMC3, CACUL1, SLC16A12, PIK3AP1, IFIT5, RBM20, IFIT1, IFIT1B, GPAM, EXOC6, MXI1, RBP4, PDE6C, DENND10, KIF11, LGI1, TPTE, TMEM191B, PI4KAP1, RIMBP3, MYOF, DUSP5, AGAP4, TIAL1, RGS10,
CYP2C19, ARHGAP22, ZNF518A, ARL17A, HECTD2, FFAR4, HECTD2-AS1, BAG3, ACSM6, SLIT1-AS1, LCOR, LIPM, LIPJ, PDLIM1, LIPN, LIPF, IFIT2, IFIT3, RNLS, FRA10AC1, IDE, LIPA, NDUFB8, SEC31B, GRK5,
RSPH14, GNAZ, LIPK, SNORA12, CWF19L1, INSYN2A, RPL13AP5, TMEM273, FAM170B-AS1, FAM170B, MIR4294, VSTM4, MIR1287, CNNM2, LOXL4, C10orf88, CUZD1, CNNM1, NOLC1, PPRC1, FANK1, AS3MT, CYP17A1, MIR4678, MIR4679-2,
MIR4679-1, BORCS7, BORCS7-ASMT, INPP5F, FAM24B, LOC399815, FAM24B-CUZD1, FAS-AS1, FAS, NOC3L, ACTA2, ANKRD22, PIPSL, GFRA1, CCDC172, MAPK8, STAMBPL1, MIR378C, HELLS, C10orf90, WNT8B, HIF1AN, MIR4483, DCLRE1A, NHLRC2,
PLEKHS1, MIR346, ENO4, KCNIP2-AS1, KCNIP2, NPM3, OGA, FGF8, NKX2-3, HPS6, BLOC1S2, PLCE1-AS1, SCD, OLMALINC, MINPP1, CH25H, CHUK, CPN1, ERLIN1, TOP3B, ZRANB1, MIR4296, LRRC18, FRAT1, FAM53B,
CTBP2, ARHGAP19, CASP7, TAF5, HABP2, PLPP4, OPN4, R3HCC1L, NRAP, ALDH18A1, TCTN3, PSTK, IKZF5, FAM24A, GLUD1, OAT, SNCG, MMRN2, ADIRF, LDB1, DHX32, BCCIP, MIR4484, PITX3, ELOVL3,
GOT1, RGR, NKX1-2, C10orf120, LHPP, GHITM, GPR15LG, DMBT1L1, LRIT2, LRIT1, SORBS1, MIR4685, HPS1, PYROXD2, MKI67, ZDHHC6, TEX36-AS1, TEX36, SLC35G1, KLLN, CFL1P1, PNLIPRP2, PNLIPRP1, PNLIP, PNLIPRP3,
BTRC, ATAD1, TBC1D12, TRUB1, MGMT, ADRB1, FHIP2A, PPM1F, SPMIP5, MIR4295, MIR3158-1, MIR3158-2, SHTN1, DPCD, POLL, FBXW4, ENTPD7, CUTC, COX15, SLC25A28, GRID1-AS1, NPS, WDR11-DT, PKD2L1, MARVELD1,
CALHM3, C10orf62, ANKRD2, WDFY4, FRAT2, PLCE1, SH3PXD2A-AS1, GP1BB, SEPT5-GP1BB, SEPTIN5, AFAP1L2, KCNK18, VAX1, EMX2, MIR3663, EMX2OS, RTL10, PAPSS2, SLC18A2, CALHM2, BUB3, HMX2, HMX3, GOLGA7B, TIMM23,
ACADSB, CCNJ, CRTAC1, MMS19, WAPL, ZFAND4, AGAP11, BMPR1A, FAM25A, LDB3, LINC00858, CDHR1, FOXI2, DAZ1, FAM245A, C10orf71, FLJ37035, LOC283038, EBF3, MIR4297, UROS, MMP21, OR13A1, C10orf53, OGDHL,
DRGX, MIR2110, TDRD1, ENTPD1-AS1, ARMH3, ADAM12, HSPA12A, MIR1307, EEF1AKMT2, MIR185, ALOX5, SFRP5, ZFYVE27, GLRX3, ATP5MK, NEURL1, DNMBP, DNMBP-AS1, PI4K2A, MORN4, HOGA1, UBTD1, FBXL15, PSD, NFKB2,
CHST15, MIR146B, CUEDC2, C10orf95-AS1, C10orf95, TBX1, PDZD8, GNB1L, VWA2, CTAGE7P, C10orf143, MARCHF8, RRP12, TRIM8, GPR26, PGBD3, BNIP3, CLRN3, PPP2R2D, ACSL5, ACTR1A, EDRF1, CPXM2, MIR3156-1, WASHC2C,
GSTO1, MIR4482, MIR4761, ARVCF, TCF7L2, GSTO2, CCDC186, NSMCE4A, TRMT2A, MIR1306, MIR3618, DGCR8, SLC18A3, GBF1, CHAT, LOC284865, LINC00896, ITPRIP, YPEL1, SLK, TANGO2, ABCC2, WDR11, AVPI1, LOC388849,
ZDHHC8, RANBP1, MIR130B, MIR301B, PPIL2, YDJC, SDF2L1, CCDC116, LBX1, LBX1-AS1, ABLIM1, PGAM1, EXOSC1, ZDHHC16, ARL3, LINC01164, ERCC6, WBP1L, CALHM1, ANKRD30BP3, MIR609, SLC68A1, PTPRE, TXNRD2, MIR548Q,
TACC2, MIR1286, MSMB, NCOA4

Low copy number (215):
MAP2K1, SLC25A43, RPL22L1, RMST, LINC00494, ARFGEF2, SNORD12C, SNORD12, SNORD12B, ZFAS1, ZNFX1, LOC100131496, NCOA3, SPATA2, RNF114, TRERNA1, PEDS1-UBE2V1, UBE2V1, PEDS1, DPM1, KCNG1, MOCS3, MIR645, CEBPB, BCAS4,
RIPOR3, PARD6B, MIR3194, MIR3616, ZMYND8, LOC100287792, TTI1, VSTM2L, WFDC12, OSER1-DT, KCNS1, WFDC5, OSER1, STK4, GDAP1L1, R3HDML, FITM2, YWHAB, WFDC11, WFDC10A, WFDC9, PI3, SLPI, RIMS4, SEMG2,
SPINT3, DNTTIP1, WFDC6, WFDC3, EPPIN-WFDC6, MATN4, EPPIN, KCNK15, RBPJL, UBE2C, SDC4, SYS1, TP53TG5, WFDC13, WFDC10B, CCN5, PCIF1, PLTP, CTSA, TNNC2, SNX21, MMP9, MIR3646, TTPAL, LINC01260,
SLC35H1, JPH2, ZNF663P, MKRN7P, ZNF334, SLC12A5, ELMO2, OCSTAMP, CDH22, PKIG, SERINC3, SLC13A3, NCOA5, CD40, SLC2A10, TP53RK, WFDC2, PIGT, DDX27, ZSWIM3, ACOT8, TOX2, SEMG1, SLC9A8, B4GALT5,
ODF4, STAU1, SAMHD1, RPRD1B, TGM2, BPI, KCNB1, RALGAPB, ADIG, KIAA1755, SNORA71E, SNORA71C, SNORA71D, SNORA71B, SNORA71A, SNORA60, SNHG11, SNHG17, DHX35, SACK1D, OR4S2, LOC339568, OR4C6, CSE1L, SLC32A1,
ACTR5, PPP1R16B, PCOLCE2, OR4P4, EPB41L1, WNT7A, AAR2, ALDH1L1, MROH8, RPN2, ADNP, PTPN1, MAFB, EMILIN3, LPIN3, PLCG1, L3MBTL1, GTSF1L, MYBL2, LINC00489, MANBAL, GHRH, NNAT, BLCAP, STK4-DT,
TOMM34, PABPC1L, SPATA25, NEURL2, ZSWIM1, ZNF335, ADA, TOP1, LINC00578, CHRDL2, SPINT4, PTGIS, SRSF6, LBP, MYL9, TGIF2, TGIF2-RAB5IF, SLA2, DSN1, RAB5IF, TLDC2, HNF4A, ZHX3, IFT52, CTNNBL1,
SRC, SYS1-DBNDD2, DBNDD2, ATP8A2, ARHGAP40, ATP9A, NDRG3, MTCL2, DGAT2L6, SULF2, PREX1, SLC25A33, DLGAP4, RBL1, SNAI1, NFATC2, DNM3, SGK2, MBOAT1, WFDC8, SDHAP1, CIMIP6, WDR4, CAMK2D, GALNT15,
RBM19, DUBR, CHD6, PLXNA4, SLC25A18, SPRYD3, LINC01270, NTAN1, C2CD2, FAM107B, MAPK10, CCBE1, EYA2, HCG4B, MIR548AI

Gene set: MOLM6
Human chronic myeloid leukemia in blast crisis cell line; established from the peripheral blood of a 44-year-old man with Philadelphia chromosome-positive chronic myeloid leukemia (CML) in blast crisis in 1992. (BRENDA Tissue and Enzyme Source Ontology, BTO_0004177)
